Set: RISPERIDONE
Species: Homo sapiens
Database: Enrichr library DGIdb Drug Targets 2024
Set type: protein targets of a drug or compound
Resource: https://dgidb.org/

Genes (50):
- ABCG2 (ATP binding cassette subfamily G member 2 (JR blood group))
- ADRB2 (adrenoceptor beta 2)
- AGAP1 (ArfGAP with GTPase domain, ankyrin repeat and PH domain 1)
- CCL2 (C-C motif chemokine ligand 2)
- CYP1A1 (cytochrome P450 family 1 subfamily A member 1)
- CYP1B1 (cytochrome P450 family 1 subfamily B member 1)
- CYP2D6 (cytochrome P450 family 2 subfamily D member 6 (gene/pseudogene))
- CYP2E1 (cytochrome P450 family 2 subfamily E member 1)
- CYP3A4 (cytochrome P450 family 3 subfamily A member 4)
- CYP3A43 (cytochrome P450 family 3 subfamily A member 43)
- DRD2 (dopamine receptor D2)
- EIF2AK4 (eukaryotic translation initiation factor 2 alpha kinase 4)
- EPM2A (EPM2A glucan phosphatase, laforin)
- FASN (fatty acid synthase)
- GHRL (ghrelin and obestatin prepropeptide)
- GRID2 (glutamate ionotropic receptor delta type subunit 2)
- GRIN2B (glutamate ionotropic receptor NMDA type subunit 2B)
- GRM3 (glutamate metabotropic receptor 3)
- GRM7 (glutamate metabotropic receptor 7)
- HTR2A (5-hydroxytryptamine receptor 2A)
- HTR2C (5-hydroxytryptamine receptor 2C)
- HTT (huntingtin)
- KCNH2 (potassium voltage-gated channel subfamily H member 2)
- LEP (leptin)
- LRP1B (LDL receptor related protein 1B)
- MIR1264 (microRNA 1264)
- MIR1912 (microRNA 1912)
- MSANTD1 (Myb/SANT DNA binding domain containing 1)
- NFIB (nuclear factor I B)
- NPAS3 (neuronal PAS domain protein 3)
- NTS (neurotensin)
- PPA2 (inorganic pyrophosphatase 2)
- PSMD14 (proteasome 26S subunit, non-ATPase 14)
- RABEP1 (rabaptin, RAB GTPase binding effector protein 1)
- RGS4 (regulator of G protein signaling 4)
- SH2B1 (SH2B adaptor protein 1)
- SLC1A1 (solute carrier family 1 member 1)
- TJP1 (tight junction protein 1)
- TMEFF2 (transmembrane protein with EGF like and two follistatin like domains 2)
- TNF (tumor necrosis factor)
- TNFRSF11A (TNF receptor superfamily member 11a)
- TYMS (thymidylate synthetase)
- UGT1A1 (UDP glucuronosyltransferase family 1 member A1)
- UGT1A10 (UDP glucuronosyltransferase family 1 member A10)
- UGT1A3 (UDP glucuronosyltransferase family 1 member A3)
- UGT1A5 (UDP glucuronosyltransferase family 1 member A5)
- UGT1A6 (UDP glucuronosyltransferase family 1 member A6)
- UGT1A7 (UDP glucuronosyltransferase family 1 member A7)
- UGT1A8 (UDP glucuronosyltransferase family 1 member A8)
- UGT1A9 (UDP glucuronosyltransferase family 1 member A9)
